# glutathione catabolic process (GO:0006751)

Organism: Mus musculus
Source: miEAA, GO Annotations indirect mature

microRNAs (1):
mmu-miR-9-5p
